Organism: Rattus norvegicus
Source: Rat Genome Database disease ontology annotations
Evidence codes: ISO sequence orthology

Genes annotated directly (1):
- Dicer1 (dicer 1 ribonuclease III): ISO from OMIM; ISO from ClinVar PMID:16199547

Disease: DICER1 syndrome
A syndrome that is characterized by an increased risk of developing pleuropulmonary blastoma, multinodular goiter, ovarian Sertoli-Leydig cell tumors, and/or other types of tumors, and that has material basis in heterozygous mutation in the DICER1 gene on chromosome 14q32. Mutations of the gene encoding the endoribonuclease, Dicer, disrupts the biogenesis and processing of miRNAs with subsequent disruption in control of gene expression.
Identifier: DOID:0081063
Synonyms: Pleuro-pulmonary blastoma familial tumor susceptibility; Pleuro-pulmonary blastoma familial tumor susceptibility syndrome; Pleuropulmonary blastoma familial tumor susceptibility syndrome; PPB familial tumor susceptibility syndrome
Parent terms: is a autosomal dominant disease; is a syndrome; is a pulmonary blastoma
